Organism: Homo sapiens
Source: Harmonizome dataset CTD Gene-Disease Associations
Set type: disease
Association: gene-disease associations by manual literature curation
Measurement: association by literature curation

Genes (157):
IL32, CREM, CNTN3, CCR2, BMP6, CIDEC, GRK2, IL2RA, PHLDA1, TLR7, SAT1, TNF, CXCL2, RAB32, CYP1A1, TMSB10, KMO, SOCS1, PRDX4, CD36, SOCS2, MRC1, CD3D, FCGR3B, MXD1,
NUMA1, UPP1, ETS2, F13A1, ABCA6, SLC7A5, CALCRL, CCL19, EMB, CTSC, MEOX1, CISH, HSD11B1, IFI30, RGS1, PIM1, QPCT, BCL2, NFE2L2, SELE, NAMPT, STAC, IFNG, IGSF6, FGL2,
TNFAIP6, FYB1, IL2, IL5, NINJ1, IL10, IL4, IL1A, ASRGL1, CASP8, SLC2A3, PLAT, IPCEF1, ITGAM, CXCL8, IL6, HMOX1, IL1B, CCL4, CCL2, CD86, GCLM, TXNRD1, DNAJB4, NQO1,
MAFF, HSPA6, TNFAIP3, MYC, PMAIP1, ATF3, SOD1, CASP3, GSR, VEGFA, CXCL1, ICAM1, AKR1C2, CXCL10, CAT, NFKB1, CCL3, ADM, MAFK, SERPINE1, IL13, RELA, NOS2, GCLC, CSF2,
FN1, DUSP1, BAX, CREB1, MT2A, GPX3, CCL5, ME1, MT1X, SOD3, CXCR4, IL7R, MAPK1, TGFB1, CLU, NR3C1, MAPK3, FTL, PTGS2, PDE4D, TXNRD2, PGD, SPP1, TIMP1, NFKBIA,
FAS, PLAUR, MRPL35, TOB1, G6PD, UGT1A6, IL12B, CALR, IGF1, IL4R, HSPH1, JUN, ALB, TXN2, CDKN1A, HSPA1A, IGF2, SRXN1, MGST1, HIF1A, PTGR1, CYP2F1, ALPL, CTSL, MPO,
SQLE, CD83, BAMBI, DDIT4, DNAJB6, RCC1, HAVCR1

Set: Dermatitis, Allergic Contact
Link: http://ctdbase.org/detail.go?type=disease&acc=MESH:D017449
